Blood urea increased
Homo sapiens, DisGeNET, all sources

UMLS: C0151539
Class: Finding

Score 0.1 to 0.3 (12):
- CFB (complement factor B)
- C3 (complement C3)
- DBH (dopamine beta-hydroxylase)
- CFH (complement factor H)
- CFHR1 (complement factor H related 1)
- CFI (complement factor I)
- CD46 (CD46 molecule)
- THBD (thrombomodulin)
- ELP1 (elongator acetyltransferase complex subunit 1)
- CFHR3 (complement factor H related 3)
- ADAMTS13 (ADAM metallopeptidase with thrombospondin type 1 motif 13)
- FAN1 (FANCD2 and FANCI associated nuclease 1)
